Organism: Mus musculus
Source: MSigDB 2026.2.Mm, GO cellular component

Members (22):
- Cox4i1 (cytochrome c oxidase subunit 4I1)
- Cox4i2 (cytochrome c oxidase subunit 4I2)
- Cox5a (cytochrome c oxidase subunit 5A)
- Cox5b (cytochrome c oxidase subunit 5B)
- Cox6a1 (cytochrome c oxidase subunit 6A1)
- Cox6a2 (cytochrome c oxidase subunit 6A2)
- Cox6b1 (cytochrome c oxidase, subunit 6B1)
- Cox6b2 (cytochrome c oxidase subunit 6B2)
- Cox6c (cytochrome c oxidase subunit 6C)
- Cox7a1 (cytochrome c oxidase subunit 7A1)
- Cox7a2 (cytochrome c oxidase subunit 7A2)
- Cox7a2l (cytochrome c oxidase subunit 7A2 like)
- Cox7b (cytochrome c oxidase subunit 7B)
- Cox7b2 (cytochrome c oxidase subunit 7B2)
- Cox7c (cytochrome c oxidase subunit 7C)
- Cox8a (cytochrome c oxidase subunit 8A)
- Cox8b (cytochrome c oxidase subunit 8B)
- Cox8c (cytochrome c oxidase subunit 8C)
- mt-Co1 (cytochrome c oxidase I, mitochondrial)
- mt-Co2 (cytochrome c oxidase II, mitochondrial)
- mt-Co3 (cytochrome c oxidase III, mitochondrial)
- Ndufa4

Set: GOCC_RESPIRATORY_CHAIN_COMPLEX_IV
respiratory chain complex IV
Exact source: GO:0045277
